Relations of Homo sapiens RNF11 in MSigDB transcription factor motif sets, through Pathway Commons

RNF11 has its expression controlled by ATF3; HNF1A; LEF1; MECOM; PAX2; PAX4; POU2F1; PRRX2; RXRB; SP1; TLX2; VDR.